Cdx2 (caudal type homeobox 2) (part 3 of 5)
Mus musculus, TFLink, small- and large-scale evidence

Targets, continued:
Naalad2, Ppp1r14c, Glod5, Yeats2, Spef2, Mtss1, Btf3l4, Rangrf, Sbno1, Prss37, Slc4a1, Mgat3, 1700008P02Rik, Ces2e, Tomm5, Ticrr, Eml1, Acin1, Glipr2, Mov10, Lpar4, Scyl1, Cd247, Lrriq1, Rab32,
St18, Cdk11b, Gm21981, 1700012A03Rik, Tlx2, Timcc, Cyp4f40, Or13n4, Mepce, Acat1, Popdc3, Rnf115, Prl, Prelid3b, Ap3d1, Nr1h5, Csnk2a2ip, Zkscan14, Erap1, Macroh2a2, Il7, Eef1akmt4, Zfp385c, Usp39, Cdkl5,
Ptp4a2, Steap1, Urah, Iffo2, Egln3, Mre11a, Zbtb10, Acrv1, Grik2, Anapc7, Pcif1, Ddx1, Lingo1, Mysm1, Lztfl1, Heatr1, Gabrr3, Mapkap1, Ltv1, Slamf1, Glipr1, Syngr4, Mrpl10, Tirap, Pdcd6,
Lasp1, Xdh, Gm10778, Ephx1, Fbln7, Rnf125, Comp, Gm20604, Skic8, Ubn2, St7, Mob3a, Gm10720, Ptcd3, Cdpf1, Hoxd4, Ccndbp1, Timp4, Tmem175, Gsdmc3, Rab5if, Angpt4, Cldn7, Tnfaip8l2, Skint10,
Lrp2bp, Lrrcc1, Togaram2, Pfn4, Ccdc30, Cdhr2, Sv2c, Lrif1, Amz2, Gbp2b, Il18rap, Plekhg1, Mid1, Hnrnpul1, Tmprss11f, Mbnl1, Tgif1, Frmd8, Melk, Cuedc1, Itsn1, Kiz, Agbl5, Haus2, Meox1,
Lrrc74a, Slc37a3, Sp6, Rnh1, U2af2, Atp5me, Elavl1, Clrn3, Lrtm3, Bphl, Vegfa, Mbtps1, Cep120, Sun1, Vcl, Ppp1r3g, Lsm3, Gpatch1, Abcg1, Rbmx, Scnn1g, Ciapin1, Ak2, Nr6a1, Zfp120,
Soat1, Gucy2c, Zfp691, Smu1, Hcar1, Mideas, Gdpd3, Vegfc, Nudt11, Frmpd4, Mast2, Rab28, Zfp664, Drc3, Tmem174, Dynlt4, Abca3, Togaram1, Znhit2, B3gat1, Slc23a4, Klra17, Pou6f1, Pop4, Slc30a10,
Adcyap1r1, Itpr2, Brwd1, Crim1, Eipr1, H2bc18, Sphk1, Serpine1, Hecw2, Rbbp5, H1f4, Ccdc85c, Ppme1, Gpr39, Ccna2, Vmn2r97, Sox6, Ccl1, Gpat3, Kcna6, Dcbld2, Helz, Sox30, Frrs1, Abhd2,
Trbv29, Jak2, Ppl, Camk2d, Lurap1l, Aurka, Usp28, Antxr1, S100a11, Dck, Stxbp5l, Elf2, Triml1, Alg11, Cct5, Eif2b5, Pex16, Il20rb, G0s2, Sil1, Kcnab3, Zmym5, Plppr2, Rln1, D630045J12Rik,
Senp2, Eddm13, Vmn2r118, Ric8a, Ehhadh, Abcg2, Or4s2, Il17rb, Sumo1, Mterf1b, Tpbpa, Xpr1, Nthl1, Btn1a1, Ccnb1, Il17a, Slc6a4, Ube2n, Btd, Syn3, Odf2l, Vmn2r18, Fbxo2, Igkv8-24, Tmem170b,
Gm21738, Ncf2, Lrrfip2, Zfp438, Thrsp, Tceanc, Hdac11, B3galnt1, Nipbl, Marf1, Aoah, Nfu1, Plekha5, Cntnap3, Tmem219, Pate8, Klhl10, Rab24, Grxcr1, Emc9, Mat1a, Rcc1, Igsf11, Samd15, Atg16l1,
Klhl32, Ush1c, Vdac2, Trim72, Mul1, Ccn1, Cypt3, Tcf4, Or14a257, Noc3l, U2af1, Gm12887, Clec4n, Cyp17a1, Lyrm4, Slc9c1, Sec13, Rnf220, Podn, Eef1a1, Ifngr2, Vps13a, Or52r1b, Mamld1, Slc6a14,
Scap, Poln, Fbxl17, Ttc28, Zfp638, Necab2, Gm16253, Gphr, Magi3, Crygs, Kirrel3, Yars2, Szt2, Zfp239, Slfn8, Mff, Clca1, Wdr26, Rpl32, Hmcn2, Syk, Azin1, Spag5, Slc25a25, Cxcl10,
Krtap4-16, Mob2, Stx7, Hsh2d, Art1, Klhl34, Dppa4, Pou5f1, Gcm1, Klhl8, Vwa1, Tox4, Thsd7a, Phospho1, Nfam1, Prkg2, Zbtb33, Sema6a, Spmip2, Zfp998, Enho, Tmem218, Ndufa12, Lhx9, Dvl2,
Idh1, Gpaa1, Col1a1, Creb1, Gtsf1, Pkp2, Gata4, Tlcd3a, Abcd3, Guk1, Krtap5-5, Slitrk1, Cetn4, Igkv3-10, Gm20708, Rgsl1, Cox16, Itprid2, Wdr70, Fastkd5, Nfs1, Pigc, Kctd8, Ptpa, Ago4,
Phf21b, Rtn3, Ints1, Wdsub1, Slc8a2, Tmem41a, Bckdha, Hsd17b13, Bpifa6, Rmnd1, Vmn1r223, Cyp4f39, Gabarapl1, Epn1, Zcchc17, Nab1, Rpp25, Apol9b, Pacsin2, Ube2e3, Vopp1, Pigk, Gosr2, Klf7, Alkal2,
Chd3, Selenoh, Aak1, Zfp709, Sptssa, Tars2, Tnip1, Or4a15, Trdv2-2, Reep3, Ptges2, Gripap1, Or7e170, Zbtb26, Zfp954, Pfkp, Lnpep, Gjb2, Xpo5, Sgk1, Tdrd5, Defb41, Azin2, Trpt1, Vmn2r5,
Prickle1, Mgat5b, Bloc1s2, Col6a4, Prpf3, Tspan6, Rhobtb2, Hmg20a, Rbm24, Nap1l4, Gpr21, Grem1, Rpl10l, Prps2, Mbd6, Ip6k2, Atrx, Tulp4, Gdi2, Cdkn1b, Tollip, Ifrd2, Aurkaip1, Sqor, Abt1,
Cand1, Ppp4r3b, Xkr8, Tha1, Ski, Psmg4, Zzz3, Pml, Cnot7, Mrfap1, Fbxw26, Csmd1, Ogfod1, Ptch2, Bloc1s5, Ppp1r13l, Ralgapa2, Septin2, Pole2, Nsmce1, Gk, Camsap2, Slc45a3, Alas1, Psmc5,
Ss18l1, Crispld1, Tnr, Pgf, Npl, Ptpdc1, Cnot6l, Csnk1a1, Tbc1d15, Cenpc1, Tex11, Ppil2, Or6c6b, Cemip2, Myo10, Rspry1, Tmem236, Kctd4, Kif21b, 4921513I03Rik, Camk2g, Spata31d1a, Rad52, Or4f15, Gpr31,
Spmip10, Fam167a, Urod, Defb9, Gm4894, Cdhr5, Cel, Hmgxb4, Vmn1r66, Pih1d2, Itgb5, Gfra3, Pop5, Snap91, Inpp4a, Aup1, Mlf1, Lrrc72, Clca4b, Tafa3, Morn5, Zfp983, Wfdc2, Adrb2, Mal2,
Or8s16, Or13a1, Alg2, Frmd6, Hoxa10, Sult6b2, Fli1, Nip7, Nek2, Ift70a1, Or5d18, Dexi, Ankrd33, Vmn1r64, Zfp1002, Mtor, Xpnpep1, Gtf2b, Tnfrsf21, Odam, Pip4k2c, Pnpla7, Clca3a1, Cyp2c29, Cyp2a5,
Dmkn, Gprin1, Herc1, Or9m1b, Igbp1b, Rab31, Kcnip1, Sfmbt1, Psg20, Nek1, Or5ac19, Dkk4, Exph5, Lancl1, Sdhc, Ackr2, Gm26965, Inip, Kif6, Traf5, Suclg2, Ehd3, Ttc27, Pfdn2, Ifi206,
Ndufv2, Psrc1, Pex6, Nr5a1, Mybpc1, Dusp23, Inafm1, Begain, Or14c46, Zfpm1, Dnah9, Ergic3, Spata6l, Fmo13, Rhobtb3, Usp43, Clint1, Or7e176, Aym1, Phf19, Rnf41, Aprt, Adamts6, Pigo, Scpppq1,
Sem1, Mcmdc2, Adam20, Hsd3b5, Rmp64, Olfml2a, Serping1, Il17c, Lemd3, Chd1, Lama1, Chchd5, Coro1b, B3gat2, Ctxnd1, Nrf1, Gm28308, Rin2, Smim45, Ptprf, Smim33, Med13, Bad, Dnajc13, Sult2a5,
Capns1, Hk3, Srsf2, Glra1, Cmbl, Phf20l1, Dok2, Ttc38, Slco1a1, Sra1, Pbx1, Ecd, Spns2, H2-Q10, Tyro3, Mitd1, Gm37988, Nckap1, Tom1l2, Cxcl15, Or52ab4, Tfap2b, Anxa5, Abraxas1, Vmn1r56,
Ppcs, Mthfd2l, Epb41, St3gal4, Phpt1, Gm29609, Trmt2a, Zfp60, Naip2, Narf, Crb3, Eif2s3y, Aldh1a7, Hbq1b, Or4c115, Sall4, Flnb, A830005F24Rik, Tmem181a, Tmem268, Cfap46, Slc2a2, Ogfrl1, Rmdn2, Rin3,
Dio2, Fbxo10, Sptb, Mims1, Hsd17b12, Fzd1, Usp10, Fancl, Gramd2b, Lias, Ube2l3, Smad4, Cep85l, Gm9955, Zfp11, Cab39, Nub1, Mylk3, Arhgap22, Cytl1, Phf5a, Cs, Slx4, Usp2, Tmem208,
Myo1a, Arrb1, Ift70a2, Ptgis, Ints14, Tmem70, Cgn, Gmcl1, Tmem17, Scgb1a1, Slc6a20a, Ptprh, Slc7a5, Zfp747, Kif19a, Csrp1, Fzd3, Cntnap5a, Tsnaxip1, Ada, Nr2c2, Crispld2, Coa8, Fastkd1, Tstd1,
Grip1, Metap2, Lysmd1, Lmod3, Bcas1, Lck, Pde6h, Rad54l, C1rb, Sp1, Gm10153, Dio1, Cfap300, Ctnnbip1, Kcnd3, Inhba, Ypel4, Tbx15, Hmox1, Trim63, Gpr151, Or7g30, Zfp526, Mllt11, Mtmr10,
Drc11, Carnmt1, Prpf8, Pus10, Tpsab1, Hsd11b2, B9d2, Rxfp4, Nus1, Atg9a, Apba2, Dock4, Osbp, Pramel3e, Iigp1, Sh3pxd2b, Gm815, Zswim1, 4930503L19Rik, Yipf4, Klrb1a, Slc27a3, Tmppe, Cept1, Casz1,
Zfp867, Rarb, Cmpk1, Ly6c2, Fdxacb1, Fbxo33, Gca, Alox5ap, P2ry4, Ilk, Cep290, Gm17655, Fcho2, Nsun6, Pm20d1, Nanog, Inpp5b, Or52u1, Tsc22d2, Chrnb1, Ccdc180, Zfp106, Or4a76, Speer3, Slc45a1,
Gpr156, Nme9, Atp4a, Slc9a2, Mrpl19, Plau, Brd1, Pcsk6, Or7g29, Pnp2, Traj57, Ugp2, Zfp960, Pde1a, Myo16, Nat8f2, Rmnd5b, Nrg1, Plch2, A730018C14Rik, Lamp2, Krtap27-1, Mto1, Nwd2, Sntg1,
Chaf1b, Cyren, Lsm10, Or4a2, Mpzl2, Fbxo5, Lhfpl7, Il1rn, Micos13, Pkib, Or52ae7, Rif1, Gata3un, Ros1, Zfp280c, Tmem80, Lama3, Itgb4, Itgb3bp, Drc10, Zfp619, Med14, Zfp369, Tafa1, Ncdn,
Trpc5, Fahd2a, Cog4, Ptprr, Aldoart1, 4930535I16Rik, Abcb6, Trappc6a, Galr3, Magea10, Tent5c, Crisp4, Xkr9, Map4k5, Prf1, Hnrnpa1, Reep6, Shisa6, Upf3a, Gxylt2, Or51a7, Mrpl17, Polr2i, Tex38, Dux,
Cacfd1, Taf5, Tbc1d14, Ankrd27, Pdcd6ip, Bmerb1, Mrpl36, Dvl3, Vps41, Adamts15, Gapdh, Hic1, Sgcz, Wtip, Ceacam11, 4933409G03Rik, Zmynd8, Synpo2l, Fhad1, Tnfrsf1b, Ino80d, Spata33, Tbk1, Tcof1, Or1ab2,
Arrdc4, Adam2, Abcd2, Gtpbp2, Npc1l1, Odf1, Daxx, Nbdy, Vit, Il16, Zbtb2, Gja4, Ebp, Nxn, Ndufb8, Anapc15, Ppil1, Atg4b, Robo1, Rab27a, Smoc2, C2cd2l, Hepacam, Or8s5, Pts,
Clec2h, Klhl5, Angel1, Ythdf3, E130114P18Rik, Spata6, Letm1, Gprc5d, Sf3a2, Thbs1, Ddb1, Dnah6, Tm4sf4, Oas2, Nup35, Rusc1, Mtnap1, Fancf, Ank3, Dnajc2, Gnptg, Homer2, Iqsec1, Ftmt, Clcn6,
Aoc1l1, Tmem41b, Prag1, Adam34, Nme4, Zfp54, Hdac4, Klhl20, Hephl1, Zfp512b, Serpinb11, Nxf1, Tmt1b, Styk1, Bend4, Klhl24, Frmd5, Ciz1, Nrap, Alppl2, Rps6ka4, Neurod2, Etaa1, Cdk7, Hmgb2,
Gm5447, Strap, Tmem150a, Cmc1, 9930111J21Rik2, Cd302, Eogt, Gnao1, Ift46, Ash1l, Gtf3c2, Arpp21, Gdf6, Gfus, Set, Tmem139, Ndufb2, Dnaaf4, Lsm6, Zfp930, Gml, Qars1, Mettl14, Or4c3d, Or4a81,
Aadacl3, Il15ra, Dtx1, Ica1, Coil, Itpripl1, Wdpcp, Cacna2d1, Ugt1a9, Wdr3, Or52n4, Atg7, Lmo4, Igsf10, Clcn7, Ces1d, Ppm1m, Pcsk7, Psmb2, Slc26a11, H2-Q6, Sec11c, Or10q1, Dnai7, Ctdspl2,
4930544D05Rik, Hlf, Rreb1, Sec24d, Slc37a1, Atf7ip, Nacc2, Cyp3a11, Or8k16, Ptk6, Lipf, Ptgs2, Myef2, Ppp2r2c, Nxpe5, Sys1, Snx32, Rcc1l, Gpx3, Ak6, Srsf1, Shf, Phf24, Ifi27, Bnip5,
4930544L04Rik, Rassf5, Rbm22, Iapp, Camsap1, St6galnac2, Or8b12, Or8a1b, Ddx39b, Mrgpra4, Recql5, Acp7, Zbtb5, Gstt3, Slc23a2, Ric3, Dda1, Marchf6, Wnk1, Mtch2, Zfp1005, Gpn2, Ifi44l, Sh2d6, Acat3,
Or11g2, Or8u3, Treml4, Plce1, Arpin, Zc3h14, Tgds, Clec3a, Or2t35, Myh15, Zfp268, Zhx2, Cachd1, Foxk2, Cx3cr1, Lclat1, Grap, Anapc1, Cep128, Fas, Zpld1, Ipo9, Rapgef4, Ca2, Srgn,
Fam107b, Pax5, Fam170a, Coxfa4l2, Igsf3, Fam47e, Tgtp1, Slc43a1, Trip12, Cds2, Or52z1, Mrpl23, Pip4p2, Sh3bp1, Lrrc3b, Rpl14, Rps18-ps6, Pcdh1, Phactr2, Atxn2l, Slc22a4, Qdpr, Tapbpl, Lpp, Ndufaf4,
Reg3b, Angel2, Keap1, Gimap5, Nmi, Cbln2, Luc7l3, Or10k2, Slc24a2, Gpr19, Klk1b24, Bola3, Dera, Ddias, Fmn1, Timd5, Afp, Cyba, Rfc5, Slc25a2, Gon7, Cep131, Ndufa6, Gabrg2, Vmn1r85,
Ddx46, 1700067P10Rik, Aasdh, Prkce, Gdf10, Rnf26, Aip, Ppp2r3a, Fuca2, Akap7, Mrgpra1, Zfp846, Trim59, Ncoa1, Kif24, Dync1li1, Slc68a1, Ubxn1, Slc25a51, Ndufa3, Tmem177, Apex1, Fgd3, Lin7b, Denr,
Cyb5r2, Kctd11, Banf2, Pinlyp, Tkt, Nfia, Hikeshi, Mrpl45, Cracdl, D430041D05Rik, Ppara, Tox2, Dlg1, Rab10, Rogdi, Ppp3ca, Rxfp3, Gpr160, Cxxc1, Dnah2, Fam163a, Rmi2, Fkbp9, Zc3h12d, Cidea,
Ehd4, Ifitm6, Ints9, Pcnx4, Zfp354a, Hoxc12, Wdfy4, Baiap2l1, Ide, Zfp622, Rexo5, Or1aa2, Arhgap20, Megf8, Samtor, Chst9, Nop53, Chn2, Slc5a12, Stmn2, Egflam, Armcx5, Zcchc2, Ercc4, Ccp110,
Gins4, Washc2, Anks3, Fam174a, Odad2, Stx5a, Dnajc19, Rpp40, Magoh, Gpc3, Sftpd, Poglut3, Tti2, Col17a1, Trabd, Cdc42, Dpt, Ighv8-13, Cpne4, Rcn1, Or5k1b, Stom, Manf, Ankrd50, Ttc14,
Erv3, Aqp8, Snhg16, Srgap3, Ndufs3, Ccl8, Nrep, Lgi1, Pitpnc1, Amy2, Cdc5l, Pink1, Cst3, Or8g28, Ythdf2, Nap1l2, Slirp, Gm10643, Zfp964, Phf11b, Kdm5a, Wdr13, Ces2f, Sobp, Pdgfa,
Tfdp1, Btc, Cpeb1, Safb2, Celf2, Tspyl5, Brf1, Hsp90ab1, Dlx3, Cd74, Rpl3, Ptpn14, Fn1, Cga, Kcnb1, Rec114, H2-Aa, Cdc50a, Marchf2, Mtnd3, Kmt2e, Dnajc14, Akt1s1, Crisp3, Inpp4b,
Zfp40, Rnase12, Mcpt2, Itprid1, Zranb2, Plagl1, Ttc4, Ppp1r18, Yy2, Lysmd4, Rybp, Or2a56, Lrrc14, Adamts7, Ly6i, Prl3d1, Mief1, Adprm, Or4f60, Or52e19, Auts2, Clrn1, Skap1, Klhl15, Ankrd13c,
Dgkk, Sash1, Slc39a3, Cyp2c55, Tas2r16, Dnajc17, Ankrd37, H2-Eb1, Hnrnpr, Snrpd2, Etfbkmt, Erfe, Tacr3, Hps1, Dnajb4, Hjurp, Amy1, Olah, Rbm34, Dpf2, Vangl2, Sir2l1, Kpna4, Top6bl, P4ha2,
Cd164, Uggt1, Zfyve26, Alkbh7, Cenpi, Nudt8, Enah, Miga2, Stat3, Zhx3, Gys1, Hmx3, Sde2, Mkx, Extl1, Def8, Mme, Pcsk4, Zc3h12c, Zranb1, Fitm2, Ttc21b, Acss3, Antkmt, Pdha1,
Adck2, Dym, Marchf8, Aldh5a1, Lman2, Prl2c3, Ctsm, Igf2bp3, Nme5, Sntg2, Nmnat3, Cldn9, Mettl6, Sntb1, Tmed9, Rtel1, Xbp1, Or6z3, Ca13, H2ac20, Tmem273, Gng2, Grhl3, Prb1c, Eloc,
Or12k7, 1700020L13Rik, Nudt5, Nectin3, Vav2, Rbm10, Foxp1, Elp3, Strada, Cyp2u1, Ap1m2, Lpgat1, Abca6, Tspyl4, Astn2, Nrxn3, Cd5l, Slc6a3, Fam169a, Efna5, Rpap2, Nrp1, Amd2, Aldh3a2, Il4ra,
Mki67, Mrps16, Ifnlr1, Lingo2, Ccdc169, Sacm1l, Bcat1, Tgs1, Jkampl, Ammecr1l, Cacna1d, Asb11, Kansl2, Fanca, Jdp2, Dnph1, Hspa14, Krt222, Nabp2, Myod1, Zfand2a, Ca12, Krt84, Lin28a, Gbp7,
Mrps14, Prdm4, Prkcb, Cry1, Efemp2, Cndp2, Dnttip2, Sipa1l3, Mthfd1l, Btnl1, Ssbp3, Brd3, Kcnn3, Vsig1, Zeb1, Efcab5, Nudt16, Lce1c, Dock5, Mrgpra6, As3mt, Ufl1, Crmp1, Rcan3, Cracr2a,
Smc1b, Traj56, Bdh2, Rnf40, Stpg1, Fbxl5, Or5a1, Rpa1, Gale, Heca, Jam2, Snrnp70, Ptma, Gjd2, Aptx, Slc25a34, Iqcj, Nr1d2, Usp31, Ppie, Fam219b, Ifnz, Aldh1l1, Cypt1, Erbb3,
Smyd5, Has2, Rc3h1, Atraid, Crh, Cdhr1, Mindy2, Slain1, BC030500, Tyw5, Akt1, Ptchd3, Pdzd2, Slc16a3, Pth2r, Bmp6, Gm14322, Pradc1, Lpin2, Slc13a2, Ece2, Uggt2, Msh4, Zfp157, Vmn1r224,
Lca5, Cers6, Rph3a, Camk4, Ddit4, Gm16503, Eln, Prkra, Zfp36l1, 4930516K23Rik, Mcrs1, Oas1b, Lipt2, Ptprt, Nfil3, Lif, Pik3c3, Stx8, Ipo5, Tubb5, Ovgp1, Sirt1, Cd81, Ncoa4, Fam78b,
Tmem164, Arpp19, Cd96, Per2, Vmn2r56, Semg1, Slc25a5, Naa20, Srpk1, Dnmt3a, Osbp2, Setdb2, Glrx, Rfx1, Setbp1, Eps8l1, Drc2, Tab2, Tmem176b, Xk, Fam220a, Ewsr1, Cdiptos, Lhcgr, Or4f4b,
Plcxd3, Nkx6-1, Entpd7, Pxdn, Pot1b, Rbx1, Cmtr2, Vmn1r75, Slc15a2, Ube2c, Srp54c, Sh2d7, Rtcb, Ube4b, Slf1, Slc24a4, Vmn1r91, Psmb4, Dusp15, Chmp4c, Pth1r, Cyp2c70, Ccdc160, Chst12, Zdhhc11,
Nr1h2, Trp53rka, Abhd16b, Grm3, Zfp407, Kank2, Bpifb4, Cnih4, Arhgef11, Rpl5, Prkaa2, Cdkal1, Mycbp, Rarg, Cacng5, Or5ac25, Trak2, Gm10032, Nsun5, Aqp3, Ctu1, Kbtbd2, Cd82, Ice2, Mtmr2,
Nars1, Carinh, B4galnt3, Rnf146, Gm973, Cptp, Acox3, Lin7a, Uros, Cuedc2, 4921508M14Rik, Zfp521, Clpp, Zfr2, Best3, Gjb5, Gm11149, Trav8-1, Coq10a, Scg3, Sord, Nlrp1b, Hexim1, Zfp773, Vmn1r194,
Rassf1, Derl3, C1qtnf3, Smg1, Ptprg, Bst2, Prdx6, Poll, Psg28, Kcnk9, Polr3b, Slc16a1, Ctc1, Src, Alms1, Shcbp1l, Kcnq2, Impact, Crebl2, Evx2, Vmn2r96, Tmem51, Dnhd1, Cmc2, Smpdl3a,
Ppt1, Gabra5, Gm5114, Dmrt1, Rabif, 1810065E05Rik, Camta2, Rapgef5, Saxo1, Spink8, Cdk10, Cblb, Brdt, Robo4, Zfp696, Inhbc, Syt10, Pramel21, Ccdc167, Sprr2d, Pclo, Sec14l3, Gm29394, Pcdh19, Or1f19,
Slc6a19, Prkab2, Ebf3, Atp6v0e, Apbb2, Ppp1r3c, Vps33a, Ift52, Zfp93, Vmn1r9, Tmem120a, Odad1, Reg2, Zswim9, Ctla4, Septin11, Mims2, Ugcg, Copg2, Pold4, Cpeb4, Zfp84, Zfp831, Phex, Adam26a,
Uox, Perp, Nt5dc3, Asxl2, Golim4, Ccn2, Bcap31, Plekhd1, Hyal6, Rag1, Plin3, Ccdc198, Snai3, Tas2r103, Bpnt2, Adam24, Zfp322a, Nfya, Itgb2, Psd3, Nlrp4b, Zfp612, Rpl6, Trim39, Actrt2,
Trim65, Pcf11, H2-T13, Dus1l, Hivep2, Dcps, Vax1, Rpl27a, Rnf11, Utp25, Otog, Arhgef15, Camk2n1, Ccdc172, Hmmr, Ncald, Rasgrf2, Psmc4, Tspan4, Thtpa, Rspo2, Stt3a, Abcc5, Fam20a, Vmn1r73,
Igf2bp1, Riok2, Taf1c, Sass6, Pofut1, Kcng4, Map3k3, Ighd, Acacb, Trmt44, Slc5a9, Itpkb, H2-Q2, Pnoc, Alcam, Abi3, Mapk13, Brd2, Afdn, Tef, Nup93, Dhx30, Igkv3-4, Ccdc28b, Or1e1c,
Pank3, Gm5105, Krt18, Acbd4, Egfem1, Hoxa9, Ankrd60, Prom2, Anapc4, Or5ak4, Alg14, Gm27235, Pex5l, Rita1, Slc35d3, Nol6, Krtap3-1, Ift140, Nedd9, Smco3, Rabggtb, Vmn1r174, Xab2, Chrm2, Maml3,
Or10a48, Opn3, Polr2g, Erh, Psmb6, Ccnh, Endod1, Ssbp1, Mfap1b, Cntn6, Ppp1r2, Dock11, Coro2b, Slk, Zfp575, Cdh4, Csmd3, Lrp8, Wiz, Pcdha3, Ovol2, Pex13, Tnfaip1, Dph5, Glp2r,
Vmn2r116, Klhl9, Cnn3, Rad17, Dnajb6, Txn2, BC049762, Npbwr1, G3bp1, Ubl7, Dctn3, Spink1, Rdh10, Mettl5, Rnf182, Prrc2c, Pex1, Timm17a, Defa23, Fetub, Ikbip, Nlgn1, Rad21, Ppp1r1c, Ndufc2,
Ntng1, Ddx20, Glmp, Ca11, Smpd1, Igkv4-79, Tlr12, Slc34a2, Chtf18, Synpo2, Gadd45b, Nhlh2, Pax4, Traf3, Knl1, Fyb1, Ubc, B3glct, Sharpin, Sertm1, Enox2, Ifnar2, Nr1h4, Clk3, Tyms,
Hacl1, Or8b56, Slc46a2, Gtf2e1, Pigp, Tubal3, Eci3, Mrtfb, Rdh12, Alkbh2, Vmn2r6, Kdm5b, Triobp, Lpxn, Chrdl2, Lrfn2, Trappc2b, Vwa3b, Ifnb1, Selenos, Cldn2, Msto1, Psmb7, Krt27, Zfp706,
Ddhd1, Cdkn1a, Nacc1, Cap1, Snrpb2, Fcrl2, Grpel2, Ifitm10, Ssr3, Rras2, Bsn, Wdtc1, Etnk1, Slc25a28, Fgd6, Sox13, Or1l4b, Tmem259, Meaf6, Mrps26, 5730596B20Rik, Corin, Fhod1, Spice1, Dtx3l,
Nap1l3, Nrip1, Sh3yl1, Unc119, Fgf10, Esco1, Cd36, Tekt3, Ppp2r2a, Tsg101, Sh2d3c, Isoc1, Rgs18, Tmem68, Arl8a, Chmp5, Orc2, Tpx2, Dennd1a, Slc60a1, Lrtm2, Selenop, Nsun3, Magi2, Pitpna,
Syce3, Vmn2r103, Trappc14, Scoc, Ppil3, Zbtb41, Ddrgk1, Dync2i1, Obi1, Zdhhc7, Arsb, Adam18, 1810062G17Rik, Sec22a, Bcl2l13, Zng1, Shox2, Slc7a15, Tas1r2, Commd3, Smc5, Api5, Arfgef3, Fermt1, Plekha4,
Ifi208, Krr1, Maob, Cela3a, Alkbh5, Mfsd1, Nt5c1b, Ikzf2, Zkscan1, Aff4, Zscan30, Evl, Larp7-ps, Arl15, Mrpl13, Jpt2, Vpreb1b, Sprr2a1, Them5, Hmces, Lypd8l, Arhgap11a, Mapk3, Nusap1, Eml5,
Peg10, Sgsm2, Lmbr1, Gmppa, Tbc1d9b, Zfp366, Asgr1, Ak4, Tor1a, Grip2, Tent2, Card11, Igkv3-7, Gpsm1, Socs1, Tprg1l, Cnpy4, Dpy30, Stag1, Defb50, Pramel27, Fkbpl, Sim1, Fhl4, Tmem39a,
Treml2, Ttc7b, Maml2, Defb18, Cnp, Tex24, Tas2r109, Commd9, Ppp1r7, Vmn2r63, Wdfy1, Itga4, Cstf1, Lgi2, Ctps1, Pfkl, Mbd3, Hnrnph2, Slc25a46, Unc79, Mcm6, Rock2, Nt5c3, Satb1, Mrps28,
Vmn1r179, Asb15, Or4k35, Gnl3, Hipk3, Olfm3, Npepps, Birc6, Spaca6, Tbc1d5, Slc37a2, Nhp2, Abhd17b, Cdc25a, Tdp1, Aldh1a2, Zdhhc16, Maf1, Zfp382, Crb1, Hspb6, Carmil1, Rcor1, Npy5r, Xirp1,
Exoc6, Reg3g, Wipf3, Ogdh, Apmap, Dusp22, Tnip2, Klk15, Tamalin, Rasgrp2, Paqr4, Ppm1j, Tmprss11e, Cstdc6, Prr5l, Batf2, Gdi1, Srbd1, Sft2d2, Rps27l, Nat8, Cbarp, Tgm3, Parp16, Jun,
Sema4g, Rnf114, Ppp4r4, Prss51, Alkbh6, Ces1e, Upb1, Exd2, Gm42715, Nphp3, Crppa, Ccdc63, Rassf3, Nup42, 4930444P10Rik, Adcy5, Cdc40, Vmn1r233, Srek1ip1, Oas1a, Smim22, Scn3a, Miga1, Or1j19, Aldh2,
Cyp4f16, Dhx32, Gabbr2, Or5p62, Ncapg2, Ube2l6, Foxo1, Ppp2r5c, Mrps18a, Nsmce2, Or4c11b, Frg2f1, Slc4a1ap, Galnt13, Wrnip1, Vinac1, Ap3b1, Pmel, Defa40, Elovl6, Mylk, Haus1, Fam229b, Snapc1, Prpsap1,
Olfm4, Hal, Agbl3, Or2w25, Pstpip2, Ndel1, Zmym4, Rgs10, Coxfa4l3, Or10j5, Gm10699, Pdia4, Nfkbia, Kantr, Zfp605, Slc38a5, Cwf19l1, Cyp2j12, Akap8, Bhmt, Slc4a4, Prss2, Cfap91, Sf3b2, Pls1,
Mrpl43, Zbtb16, Adck1, Tmprss4, Htr2c, Cst8, Stx17, St8sia3, Gpx1, Vmn2r114, Clnk, Becn1, Hao2, Serpinb9b, Lrrc34, Fsip1, Ly6a, Col11a2, Pip5k1b, Birc3, Spats2, Hps4, Esyt3, F3, Zfp329,
Lrrn3, Selenbp1, Taf8, Dpm2, Fcsk, Btbd3, Ufsp1, Cct2, Aldh3b1, Ebag9, Zfp574, 3830408C21Rik, Xrra1, Enpp2, Tbx3, Vezf1, Akip1, Or2a5, Or5al6, Aadat, Mat2a, Pcsk9, Speer2, Sult2a1, Gm26741,
Spock3, Chid1, Meox2, St3gal1, Hspa12b, Ccdc185, Numa1, Tpte, Clptm1, Upp2, Cask, Hacd3, Uxs1, Crtac1, Rnf6, Or2l13b, Nono, Mrpl16, Rbm12b2, Slc35a1, Osbpl5, Qtman, Tcf12, Sdk1, Grk6,
Rrp1, Onecut2, Gpr20, Spart, Or10ag60, Hoxa1, Hspg2, Iglon5, Vmn1r197, Ppm1k, Fam110a, Vmn2r75, Ano7, Uqcc2, Rnf185, Kctd14, Ap1s2, Tagln2, Pdlim7, Bnip3, Prr15, Evc, Acot11, H2bc7, Foxn2,
Uty, Gtf2i, H2al1j, Fxr2, Lrrc10, Wdr25, Pmepa1, Fam43b, Tcte2, Enpp1, Zfp442, Poglut2, Ano10, Slit3, Romo1, Isg15, Fstl3, Sp100, Irf3, Bbx, Cystm1, Nrtn, Ccdc127, Rps3a1, Galt,
Sorbs3, Lrriq4, Samd14, Rad51, Dgki, Eri1, Sh3bgrl, Zscan26, Khk, Cytip, Dennd5b, Podxl2, Themis, Hspb1, Glra2, Or52p1, Fabp1, Slc18a2, Vps35l, Stk16, Slc39a5, Ifna2, Mxi1, Scrib, Coch,
Lsm11, Acp2, Tecr, Rwdd3, Tsen34, Tcerg1l, Ankmy2, Clec12a, Lrrc2, Cd300a, Rac3, Gm11011, Slc25a10, Itgb8, Cenpm, Ercc5, 9930111J21Rik1, Gstm4, Armh1, Glt6d2, Or5an6, Mrc1, 9130213A22Rik, Slc60a2b, Mvp,
Or52x1, Aste1, Ubxn6, Adat1, Lipt1, Ikbkb, Kdm1a, Casp4, Ptk2, Mcm7, Slc2a7, Zbtb38, Caprin2, Cyb561, Arhgef3, Gm21985, Cabp2, Vmn2r43, Pnpla8, 2310057M21Rik, Kif1a, Proser3, Irf7, Lyz1, Mthfr,
Taf1d, Miip, Ccl20, Rfk, Zfp819, Tmem158, Col14a1, Ell2, Rab6a, 2010106E10Rik, Rigi, Vmn1r235, Ror1, Ambn, Degs2, Thoc3, C8a, Esp8, Ascc2, Rab22a, Rilp, Trmt10b, Dars1, Sap30l, Man1a2,
4921504E06Rik, Haus8, Cyp4f14, Pi4kb, B3galt5, Epm2aip1, Vps37b, Gm382, Cbfa2t3, Ap1g1, Polr3gl, Gnaz, Agpat4, Atp2b4, Prmt2, Zxdc, Zc3h12a, Ubald2, Ralgds, Cog3, AI182371, Or1e17, Rpp38, Fkbp5, Amn1,
Stk35, Spi1, Nxph3, Prkca, Gclm, Ccdc87, Cryba4, Dohh, Tas2r105, Git2, Zfp600, St8sia1, Spata4, Timm50, Vnn1, Tomm40l, Mettl23, Trav19, Smarca1, Cbln3, Defb40, Rgs3, Agr2, Nemp1, Urb2,
Ranbp2, Glt8d2, Snx27, Gpt2, Csk, Pomt2, Noazfp, Myrf, Slitrk6, Pus7, Synrg, Galnt15, Oaf, Alyreffm1, Or4f62, Hnrnpc, Fkbp8, Zfpl1, Fras1, Cdc37l1, Pmpca, Acnat2, Gba2, Lipo3, H2-M2,
Rab11fip1, Hnrnpm, Aldh1b1, Bahcc1, Dr1, Gtpbp6, Gpsm2, Ino80c, Snapc2, Slc25a11, Bbs10, Tal1, Cnnm3, Adra2c, Ankle1, Tcl1, Thap7, Tusc2, Hoxb3, 2610008E11Rik, Padi3, Gm3327, CN725425, Krtap21-1, Casr,
Gas7, Prmt3, Naa35, Dis3, Oxgr1, Nop58, Adam39, Lmcd1, Slc10a7, Calcrl, Foxb2, Tns3, Ist1, Tead3, Srrm1, Gtf3c6, Rpap1, Lypd8, Dsp, Gtpbp10, Rgs20, Scnm1, Slc26a6, Creb3, Arg1,
Chic1, Aif1, Susd6, Cyfip1, Mrto4, Sult2a8, Tex9, Plac8, Opa1, Wrap53, Fxyd3, 2900092C05Rik, Dnajc16, Vwa8, Rimbp3, Cd209g, Lca5l, Ppp4c, Ldlr, Scn9a, Dnaaf3, Acaa1a, Elp6, Gga2, Nr1h3,
Lrrc8d, St6galnac5, Nmt2, Ndufb9, Dscam, Gm20730, Bnip1, Clasp1, Aasdhppt, Mcf2, Lrrc19, Fgf12, Pja1, Ceacam18, Gm5150, Flna, Ctxn2, Fbxo25, Irf2, Clec4d, Med30, Spink2, Ckmt1, Or8h8, Tasor,
Tuba4a, Tmem64, Zscan4d, Zfp995, Nelfcd, Phf11a, 1700029F12Rik, Oit3, Cap2, Glce, Fyco1, Sidt1, Top3a, Coq3, Adgre1, Hnrnpa0, Smarcb1, Ncam1, Tcaim, Ccdc83, Adgrg5, Pcdhb1, Atp6v1g2, Fam111a, Acadm,
Tut4, Dennd4a, AY761185, Kctd19, Tcn2, Abhd12, Ajuba, Dmrta1, Dpcd, Siah3, Samd7, Tmco2, Slc39a14, Ndufs4, Mmrn1, Nat1, Actr3, Eps8, Retreg2, Zfyve27, Pttg1, Tmem233, Or8c13, Zfp146, Sphk2,
Gm9817, Dapk1, Itfg1, Tmsb4x, Numb, Or1af1, Lrrn4cl, Zfp365, Cit, Zan, Mob3b, Trappc12, Gap43, Gcfc2, Snx11, Rims1, Hoxb5, Bola2, Polr1d, Kptn, Zfp764, Vps45, Traip, Cyp4a32, Rp2,
Fars2, Pin1, Acp6, Tspyl1, Dytn, Sbp, Mdn1, Kdm1b, Il17d, Riox2, Unc93a, Dynlrb2, Dcun1d1, Tmem82, Vps54, Gm26938, Arl14ep, Klk1b8, Casp9, Cylc2, Pcdh17, Plekhb2, Angptl4, Cd28, Ankrd26,
Guca2a, She, Zmat5, Or10al7, Garin5a, Mapre3, Actb, Sel1l, Atg4a, Btbd18, Polh, Fgl1, Or6c2b, Mosmo, Ngf, Trim15, Myo15b, Ing3, Xpo6, Nras, Tmem156, Trim37, F830045P16Rik, Lef1, Col26a1,
Rad18, Tmem74, Ggt7, Grb2, Abi1, Cyth4, Limch1, Cwh43, Uso1, Lin28b, Rpe65, Slc38a11, Kdg4, Hyou1, Aftph, Trim52, Pmp2, Slc12a5, Igf2bp2, Exd1, Mrpl58, Rbfox1, Mrgpra3, Septin9, Rheb,
Ubap2, Calm2, Gpx8, Cldn5, Dcun1d4, Tcf3, Itga2, Pdik1l, Pgbd1, Timmdc1, Gm28051, Ppp4r3a, Smim15, Spopl, Zcchc3, Slc38a1, Zfp532, Syngr3, Adamts8, Tmem127, Nagk, Pcm1, Stk11ip, Slc28a1, Gm5113,
Evpl, Serpinb3a, Psme2, Spmap2l, Ushbp1, Morn2, Or4c114, Snrnp27, Fuom, Gopc, Itm2b, Tac1, Atp10a, Cxcl16, Tmem63c, Sfpq, Zic1, Cdca3, Adgrf2, Pnpo, Sult1b1, Xkr5, Sh3rf1, Krt42, Lbr,
Or51a42, Isoc2b, Mageb18, Fbxo32, Atp2b3, Mx2, Dot1l, Naa11, Soat2, C7, Pdzd8, AF366264, BC016579, Ppp2r3d, Apoc2, Platr25, Or6c217, Scrg1, Calcoco2, Larp7, E330034G19Rik, Rab14, Dusp5, Zfp873, Klhl29,
G6pc2, Prl7d1, Prdm8, Spata18, Diras2, Ppp1r10, Fam151a, Samd9l, Tob1, Gm527, Shtn1, Mettl18, Ribc1, Tspan17, Flt1, Pck1, Hells, Myh4, Itga9, Entrep3, Srxn1, Hsd17b4, Ripk2, Znhit3, Get4,
Ctxn1, Lsm12, Tgif2, Bsph1, Tmem9, Patj, Bloc1s6, Pus1, Or5e1, Cfap251, Zfp800, Rpl12, Ap5b1, Abcd1, Sf1, Mad2l1, Wapl, Fam98a, Zfp451, Myf6, Timm44, Lce1b, Shmt1, Dab2ip, Moxd1,
Dusp16, 4932414N04Rik, Cish, Ogdhl, H1f7, Gm42878, Lamp3, Ttc29, Ccdc152, Misp, N4bp2, Or10a4, Supt3, Alg12, Azi2, Tdrd12, Stpg4, Or10d1b, Alyref2, Rtn4r, Pdrg1, Pfdn5, Rfc2, Il10ra, Ednra,
Pipox, Prl3d3, Hmgcr, Fndc10, Cfap54, Anapc10, Agt, Qrich1, Masp1, Ndrg3, Dpf3, Hhip, Mpped2, P2rx2, Mast3, Coq6, Donson, Il6ra, Gask1b, Ung, Tmem253, Pthlh, Osbpl3, Gp2, Csnk2b,
Nicn1, Sympk, Pigu, Senp7, Crygb, Rmdn1, Pof1b, Dtl, Or2m12, Chi3l1, Sult3a2, Elavl2, Ankrd33b, Cr2, Baalc, Derpc, Iqcf4, Igf1r, Ssxb10, Rae1, Pebp4, Ganab, Snapc4, Mbnl3, Med25,
Wnt9b, 6430550D23Rik, Pik3ca, Cyp4b1, Bhlhe40, Plaat1, Gorasp2, Cyth2, Atf7, Nfkbid, Trappc3, Rpl4, Rps3, Gtf2a2, Plk3, Edrf1, Zfp260, Pde7b, Vtcn1, Sulf1, Lipi, Chp1, Entrep2, Cops7a, Mansc1,
Sertad3, Arih2, Vps52, Rangap1, Prkar2b, Fbxw22, Trap1a, Tbc1d10b, Habp2, Lamtor2, Sart3, Cd151, Smdt1, Papolb, Slc35a2, Cct4, Mblac1, Glg1, Iars1, Irgq, Lamc1, Pkig, Fbxw28, Ankrd2, Yeats4,
Lyz3, Rxfp1, Rbbp6, 2210016L21Rik, Gm11077, Slc26a8, Zfp90, Cyp2c65, Ces1g, Gad1, Dpy19l3, Ap2b1, Pde11a, Tsga10ip, Nek5, Igkv1-88, Ascl2, Ttk, Gtf2a1l, Impa2, Spatc1, Phf23, Ltbr, Amer2, Mn1,
Cops5, Akap10, Guf1, Dhx58, Slc6a17, Syncrip, Zfp804a, Sbspon, Spag16, Tnrc6a, Cfap184, Ms4a10, Gpatch3, Ang4, Mc4r, Ate1, Gbe1, Lhb, Rasgrp3, Edem2, Etv6, Gdap2, Ifna16, Gm12695, Spast,
Gucy2d, Cda, Zwilch, Dnaaf6, Med27, Cdh11, Mef2a, Ankrd29, Synm, Rrm2b, Eif2b3, Usp29, Dnah5, Il17rc, Ermardl1, Ndufb11, Gtf2h4, Oscp1, Zfp493, Foxa3, Or4a73, Rnaseh2a, Bbof1, Or5m13b, Rbm39,
Sirt7, Spock2, Pi4k2a, Efnb1, Gbp4, Cyb561d1, Or7g35, Gm1527, Tmem165, Il12rb2, Brd7, Slc13a3, Nt5c, Serpinb9e, Sufu, Ccnk, Zfp740, Vmn2r12, Fign, AI987944, Bap1, Nanos1, Kctd3, Kiss1, Trim68,
Ndfip2, Ric8b, Cyp7b1, Fancc, Irx1, Spata31e5, Scaf4, Rab3b, Defb39, Nr0b1, Sema3c, Mllt3, Vkorc1, Slc25a14, Zscan4c, Dgkd, Usp19, Bmp7, Rexo1, B4galt4, Fahd1, Ppp2r1b, Zbtb7a, Impdh2, Ccdc24,
Ndn, Rptor, Tcf7l2, Pcbp1, Frg1, Tmem154, H60c, Edil3, Kazn, Dpp8, Rin1, Arl13b, Syt14, Sesn3, Znrf3, Prom1, Tedc1, Gse1, Phlpp2, Enkd1, Pja2, Dsg3, Zfp110, Rfesd, Prdm16,
Cfh, Ensa, Olfr301, Klra4, Lgmn, Igsf5, Bco2, Apol11b, Cimap2, Or6c38, Srcap, Pnisr, Nccrp1, Reps2, Stra6l, Aqp7, Gimd1, Rpl18a, Tbc1d10c, Intu, Gcc2, Rnf14, Ctsl, Zdhhc6, Cenpw,
Nup153, Tas1r1, Il22, Slco1a7, Map2k2, Faah, Hes3, Arrdc1, Sele, Clic6, Foxred1, Midn, Usp32, Akt2, Leng8, Gm7168, Ipcef1, Tbrg1, Nr2f2, Trp53rkb, Ngdn, Pakap, Wdr62, Rerg, Kcnn2
